Organism: Homo sapiens
Source: Harmonizome dataset MotifMap Predicted Transcription Factor Targets
Set type: transcription factor
Association: target gene-transcription factor associations predicted using known transcription factor binding site motifs
Measurement: association by computational motif search

Genes (132):
HGFAC, RIN3, LDLRAP1, SLC30A7, ARHGAP25, ZNF35, PIK3CG, BATF, ARRB2, MARK1, HMGA1, THPO, NBEA, TWIST1, SAT1, EEF1AKMT2, SPNS3, TNS2, TNFSF11, FXYD5, TNFRSF4, RBM14, JUNB, LMO7, TNFAIP8L2-SCNM1,
TIPE2, VWA8-AS1, MAP4K2, PIK3R1, CLDN2, MPG, BANK1, MIR208A, HOXC4, LIMK1, FURIN, LEF1-AS1, DGUOK, VPS39, IL3, NOTCH4, NBR1, ABTB3, E2F5, COX17, IL13, CANX, MADD, PSTPIP1, AMD1,
LOC400548, TPP2, TRIM17, RGS3, POU3F4, LCK, NDUFS2, SLCO2B1, ARSG, MIR365A, KHNYN, CORO1A, CAP1, TMEM125, MDS2, CNOT6L, LOC284632, ERBIN, DDX49, MYO3B, CCND2, ARHGAP15, BARX2, KCNH8, ARID5A,
BAG6, RIPOR1, XIRP2, GGT1, MIR135B, ADCY7, ZBTB33, NHSL3, GMPR2, THAP7, EXTL3, TDRD7, TCF12, MFHAS1, ACADVL, SLC46A1, SHISA6, SPATA13, CAMTA1, ACTR3, PLEKHA7, RBM14-RBM4, CAPZA1, EPHB6, NHERF1,
FLNB, PDZD2, SIDT1, LYN, SEC24C, TNNI2, AP2M1, TTN, OSTF1, RALB, FGD3, GPM6B, BARD1, ABCC5, HNMT, IDH3B, DPY19L4, CHD2, DUSP7, BAX, RASSF5, RBMS2, LTBR, ZMIZ1, C2CD2L,
SNX18, CLSTN3, AP4E1, DGKZ, MIR494, SPIB, YPEL5

Set: Ets
